Organism: Mus musculus
Source: Gene Ontology annotations
Aspect: cellular component
Evidence codes: IBA biological aspect of ancestor; IDA direct assay; IEA electronic annotation; ISO sequence orthology; ISS sequence or structural similarity; TAS traceable author statement

Genes annotated directly (34):
- Ccnc (cyclin C): part of, IDA PMID:15340084; IBA
- Cdk8 (cyclin dependent kinase 8): part of, IDA PMID:15340084; IEA; ISO; ISO PMID:14638676
- Med1: part of, IDA PMID:12093747; IDA PMID:15340084; IDA PMID:20508642; IEA; 3 more
- Med10: part of, IDA PMID:15340084; IEA
- Med11: part of, IEA; IBA; ISO PMID:14638676
- Med12: part of, IDA PMID:15340084; IDA PMID:20508642; IEA; ISO; 1 more
- Med12l: part of, IEA; IBA
- Med13: part of, IDA PMID:15340084; IDA PMID:20508642; IEA; ISO; 1 more
- Med13l: part of, IDA PMID:12093747; IEA
- Med14: part of, IDA PMID:15340084; IDA PMID:20508642; IEA; ISO; 1 more
- Med15: part of, TAS PMID:20508642
- Med16: part of, IDA PMID:12093747; IDA PMID:15340084; IDA PMID:20508642; IEA; 3 more
- Med17: part of, IDA PMID:15340084; IDA PMID:20508642; IEA; ISO; 2 more
- Med18: part of, IDA PMID:20508642; IEA; IBA; ISO PMID:14638676
- Med19: part of, IDA PMID:14638676; IEA; IBA
- Med20: part of, IDA PMID:15340084; IDA PMID:20508642; IEA
- Med21: part of, IDA PMID:12093747; IDA PMID:15340084; IDA PMID:20508642; IEA; 2 more
- Med22: part of, IEA; IBA; ISO PMID:14638676
- Med23: part of, IDA PMID:15340084; IDA PMID:20508642; IBA
- Med24: part of, IDA PMID:12093747; IDA PMID:15340084; IDA PMID:20508642; IEA; 1 more
- Med26: part of, IDA PMID:20508642; IEA; ISS; IBA; 1 more
- Med27: part of, IDA PMID:20508642; IEA; IBA
- Med28: part of, IDA PMID:20508642; IBA
- Med29: part of, IEA; IBA; ISO PMID:14638676
- Med30: part of, IDA PMID:15340084; IBA; IEA; ISO
- Med31: part of, IDA PMID:20508642; IEA; IBA
- Med4: part of, IDA PMID:15340084; IDA PMID:20508642; IEA; ISO; 1 more
- Med6: part of, IDA PMID:15340084; IDA PMID:20508642; IEA; ISO; 2 more
- Med7: part of, IDA PMID:15340084; IEA; IBA
- Med8: part of, IDA PMID:20508642; IEA; IBA; ISO PMID:14638676
- Med9: part of, IDA PMID:14638676; IEA; IBA
- Nfe2l2 (nuclear factor, erythroid derived 2, like 2): is active in, ISO
- Ppargc1b (peroxisome proliferative activated receptor, gamma, coactivator 1 beta): part of, IEA; ISO
- Thrap3 (thyroid hormone receptor associated protein 3): part of, IDA PMID:12093747; IDA PMID:15340084; ISO; IBA; 1 more

Genes annotated directly: part of, IBA (4):
Med25, Bclaf3, Bclaf1, Uxt

GO term: mediator complex
A protein complex that interacts with the carboxy-terminal domain of the largest subunit of RNA polymerase II and plays an active role in transducing the signal from a transcription factor to the transcriptional machinery. The mediator complex is required for activation of transcription of most protein-coding genes, but can also act as a transcriptional corepressor. The Saccharomyces complex contains several identifiable subcomplexes: a head domain comprising Srb2, -4, and -5, Med6, -8, and -11, and Rox3 proteins; a middle domain comprising Med1, -4, and -7, Nut1 and -2, Cse2, Rgr1, Soh1, and Srb7 proteins; a tail consisting of Gal11p, Med2p, Pgd1p, and Sin4p; and a regulatory subcomplex comprising Ssn2, -3, and -8, and Srb8 proteins. Metazoan mediator complexes have similar modular structures and include homologs of yeast Srb and Med proteins.
Identifier: GO:0016592
Synonyms: L mediator complex; Srb-mediator complex
Parent terms: is a nuclear protein-containing complex
